Organism: Homo sapiens
Source: Harmonizome dataset HMDB Metabolites of Enzymes
Set type: metabolite
Association: protein-metabolite associations by manual literature curation
Measurement: association by literature curation

Genes (34):
- APOA1 (apolipoprotein A1)
- APOA4 (apolipoprotein A4)
- APOA5 (apolipoprotein A5)
- APOB (apolipoprotein B)
- APOC3 (apolipoprotein C3)
- APOE (apolipoprotein E)
- CD36 (CD36 molecule (CD36 blood group))
- CEL (carboxyl ester lipase)
- CES1 (carboxylesterase 1)
- CETP (cholesteryl ester transfer protein)
- CPT1A (carnitine palmitoyltransferase 1A)
- CPT1B (carnitine palmitoyltransferase 1B)
- CPT2 (carnitine palmitoyltransferase 2)
- DGAT1 (diacylglycerol O-acyltransferase 1)
- DGAT2 (diacylglycerol O-acyltransferase 2)
- LIPA (lipase A, lysosomal acid type)
- LIPC (lipase C, hepatic type)
- LIPE (lipase E, hormone sensitive type)
- LIPF (lipase F, gastric type)
- LIPG (lipase G, endothelial type)
- LPL (lipoprotein lipase)
- MGLL (monoglyceride lipase)
- MOGAT1 (monoacylglycerol O-acyltransferase 1)
- MOGAT2 (monoacylglycerol O-acyltransferase 2)
- MOGAT3 (monoacylglycerol O-acyltransferase 3)
- MTTP (microsomal triglyceride transfer protein)
- P4HB (prolyl 4-hydroxylase subunit beta)
- PLB1 (phospholipase B1)
- PNLIP (pancreatic lipase)
- PNLIPRP1 (pancreatic lipase related protein 1)
- PNLIPRP2 (pancreatic lipase related protein 2 (gene/pseudogene))
- PNPLA3 (patatin like domain 3, 1-acylglycerol-3-phosphate O-acyltransferase)
- PNPLA4 (patatin like domain 4, phospholipase and triacylglycerol lipase)
- SLC27A1 (solute carrier family 27 member 1)

Set: TG(18:1(11Z)/15:0/18:1(11Z))
Link: http://www.hmdb.ca/metabolites/HMDB49093
